Organism: Danio rerio
Source: Alliance of Genome Resources disease annotations
Evidence codes: IEA electronic annotation

Associated genes (1):
- ttc21b (tetratricopeptide repeat domain 21B): implicated via orthology, IEA based on TTC21B (Hsa)

Disease: asphyxiating thoracic dystrophy 4
An asphyxiating thoracic dystrophy has material basis in compound heterozygous mutation in the TTC21B gene on chromosome 2q24.
Identifier: DOID:0110088
Synonyms: ATD4; short-rib thoracic dysplasia 4 with or without polydactyly; SHORT-RIB THORACIC DYSPLASIA 4 WITH POLYDACTYLY; SRTD4
Parent terms: is a asphyxiating thoracic dystrophy; is a autosomal recessive disease; is a respiratory failure
